Lung-plasma Cell
Homo sapiens, Enrichr library Tabula Sapiens

Set type: marker genes of a cell type
Resource: https://tabula-sapiens-portal.ds.czbiohub.org/

Genes (100):
- H1-10 (H1.10 linker histone)
- RPL18A (ribosomal protein L18a)
- RPS7 (ribosomal protein S7)
- RPL18 (ribosomal protein L18)
- MT-ND2 (mitochondrially encoded NADH dehydrogenase 2)
- TPT1 (tumor protein, translationally-controlled 1)
- RPL14 (ribosomal protein L14)
- FTH1 (ferritin heavy chain 1)
- RPS24 (ribosomal protein S24)
- EIF1 (eukaryotic translation initiation factor 1)
- RPL28 (ribosomal protein L28)
- RPS19 (ribosomal protein S19)
- FAU (FAU ubiquitin like and ribosomal protein S30 fusion)
- RPL13A (ribosomal protein L13a)
- RPS15 (ribosomal protein S15)
- RPS4X (ribosomal protein S4 X-linked)
- SSR4 (signal sequence receptor subunit 4)
- RPS8 (ribosomal protein S8)
- RPL7A (ribosomal protein L7a)
- RPL12 (ribosomal protein L12)
- RPS9 (ribosomal protein S9)
- MT-CO2 (mitochondrially encoded cytochrome c oxidase II)
- JUN (Jun proto-oncogene, AP-1 transcription factor subunit)
- MT-CYB (mitochondrially encoded cytochrome b)
- RPS28 (ribosomal protein S28)
- SPCS2 (signal peptidase complex subunit 2)
- RPL32 (ribosomal protein L32)
- HSP90B1 (heat shock protein 90 beta family member 1)
- RPL39 (ribosomal protein L39)
- FKBP11 (FKBP prolyl isomerase 11)
- HBB (hemoglobin subunit beta)
- MT-ND3 (mitochondrially encoded NADH dehydrogenase 3)
- RPL27A (ribosomal protein L27a)
- MT-ATP6 (mitochondrially encoded ATP synthase 6)
- MT-ND5 (mitochondrially encoded NADH dehydrogenase 5)
- RPL6 (ribosomal protein L6)
- RPL3 (ribosomal protein L3)
- JCHAIN (joining chain of multimeric IgA and IgM)
- RPS23 (ribosomal protein S23)
- RPL35 (ribosomal protein L35)
- TXNIP (thioredoxin interacting protein)
- RPL19 (ribosomal protein L19)
- MZB1 (marginal zone B and B1 cell specific protein)
- MT-CO3 (mitochondrially encoded cytochrome c oxidase III)
- SFTPC (surfactant protein C)
- DERL3 (derlin 3)
- HBA2 (hemoglobin subunit alpha 2)
- TMSB10 (thymosin beta 10)
- SFTPA2 (surfactant protein A2)
- RPS14 (ribosomal protein S14)
- VIM (vimentin)
- RPS11 (ribosomal protein S11)
- TSC22D3 (TSC22 domain family member 3)
- HERPUD1 (homocysteine inducible ER protein with ubiquitin like domain 1)
- SERF2 (small EDRK-rich factor 2)
- RPS5 (ribosomal protein S5)
- RPL11 (ribosomal protein L11)
- RPL9 (ribosomal protein L9)
- RPS3 (ribosomal protein S3)
- SUB1 (SUB1 regulator of transcription)
- PPIB (peptidylprolyl isomerase B)
- CYBA (cytochrome b-245 alpha chain)
- RPL34 (ribosomal protein L34)
- RPL29 (ribosomal protein L29)
- RPS15A (ribosomal protein S15a)
- EEF1A1 (eukaryotic translation elongation factor 1 alpha 1)
- RPL41 (ribosomal protein L41)
- RPLP0 (ribosomal protein lateral stalk subunit P0)
- RPS3A (ribosomal protein S3A)
- SEC61B (SEC61 translocon subunit beta)
- MT-ND1 (mitochondrially encoded NADH dehydrogenase 1)
- TMSB4X (thymosin beta 4 X-linked)
- RPL21 (ribosomal protein L21)
- SEC11C (SEC11 homolog C, signal peptidase complex subunit)
- RPS27A (ribosomal protein S27a)
- CD74 (CD74 molecule)
- RPS2 (ribosomal protein S2)
- RPL35A (ribosomal protein L35a)
- B2M (beta-2-microglobulin)
- SPCS1 (signal peptidase complex subunit 1)
- RPLP1 (ribosomal protein lateral stalk subunit P1)
- RPS18 (ribosomal protein S18)
- ISG20 (interferon stimulated exonuclease gene 20)
- HBA1 (hemoglobin subunit alpha 1)
- XBP1 (X-box binding protein 1)
- RPL8 (ribosomal protein L8)
- FTL (ferritin light chain)
- RPL30 (ribosomal protein L30)
- MT-ND4 (mitochondrially encoded NADH dehydrogenase 4)
- H3-3B (H3.3 histone B)
- MT-CO1 (mitochondrially encoded cytochrome c oxidase I)
- FOS (Fos proto-oncogene, AP-1 transcription factor subunit)
- RPLP2 (ribosomal protein lateral stalk subunit P2)
- RPL15 (ribosomal protein L15)
- PTMA (prothymosin alpha)
- RPS27 (ribosomal protein S27)
- AREG (amphiregulin)
- RPS16 (ribosomal protein S16)
- SFTPA1 (surfactant protein A1)
- RPS6 (ribosomal protein S6)
